Gene list: intracellular sterol transport
Species: Homo sapiens
Database: Harmonizome dataset GO Biological Process Annotations 2025
Description: The directed movement of sterols within cells. (Gene Ontology, GO_0032366)
Link: http://amigo.geneontology.org/amigo/term/GO:0032366
Set type: biological process
Association: gene-biological process associations from curated gene annotations
Measurement: association by literature curation

Genes (17):
- ABCA1 (ATP binding cassette subfamily A member 1)
- ABCG1 (ATP binding cassette subfamily G member 1)
- ARV1 (ARV1 fatty acid homeostasis modulator)
- CD163L1 (CD163 molecule like 1)
- GRAMD1A (GRAM domain containing 1A)
- GRAMD1B (GRAM domain containing 1B)
- GRAMD1C (GRAM domain containing 1C)
- NPC1 (NPC intracellular cholesterol transporter 1)
- NPC2 (NPC intracellular cholesterol transporter 2)
- OSBP (oxysterol binding protein)
- OSBPL2 (oxysterol binding protein like 2)
- RELCH (RAB11 binding and LisH domain, coiled-coil and HEAT repeat containing)
- SERAC1 (serine active site containing 1)
- STARD4 (StAR related lipid transfer domain containing 4)
- SYCP2 (synaptonemal complex protein 2)
- TSPO2 (translocator protein 2)
- VPS4A (vacuolar protein sorting 4 homolog A)
